microRNA set: CXCR4
Species: Homo sapiens
Database: miEAA, miRTarBase mature

microRNAs (16):
hsa-miR-126-3p, hsa-miR-133b, hsa-miR-139-5p, hsa-miR-146a-3p, hsa-miR-146a-5p, hsa-miR-150-5p, hsa-miR-204-5p, hsa-miR-224-5p, hsa-miR-26b-5p, hsa-miR-335-5p, hsa-miR-494-3p, hsa-miR-494-5p, hsa-miR-622, hsa-miR-663a, hsa-miR-9-3p, hsa-miR-9-5p
